# atpase activity, coupled to transmembrane movement of ions, rotational mechanism

Organism: Homo sapiens
Source: Harmonizome dataset GO Molecular Function Annotations
Set type: molecular function
Association: gene-molecular function associations from curated gene annotations
Measurement: association by literature curation

Catalysis of the transfer of ions from one side of a membrane to the other according to the reaction: ATP + H2O + ion(in) = ADP + phosphate + ion(out), by a rotational mechanism. (Gene Ontology, GO_0044769)

Genes (23):
- ATP5F1A (ATP synthase F1 subunit alpha)
- ATP5F1B (ATP synthase F1 subunit beta)
- ATP5F1C (ATP synthase F1 subunit gamma)
- ATP5F1D (ATP synthase F1 subunit delta)
- ATP5F1E (ATP synthase F1 subunit epsilon)
- ATP5PB (ATP synthase peripheral stalk-membrane subunit b)
- ATP5PO (ATP synthase peripheral stalk subunit OSCP)
- ATP6AP1 (ATPase H+ transporting accessory protein 1)
- ATP6AP1L (ATPase H+ transporting accessory protein 1 like (pseudogene))
- ATP6V0A1 (ATPase H+ transporting V0 subunit a1)
- ATP6V0A2 (ATPase H+ transporting V0 subunit a2)
- ATP6V0A4 (ATPase H+ transporting V0 subunit a4)
- ATP6V0C (ATPase H+ transporting V0 subunit c)
- ATP6V0E1 (ATPase H+ transporting V0 subunit e1)
- ATP6V0E2 (ATPase H+ transporting V0 subunit e2)
- ATP6V1A (ATPase H+ transporting V1 subunit A)
- ATP6V1B2 (ATPase H+ transporting V1 subunit B2)
- ATP6V1C1 (ATPase H+ transporting V1 subunit C1)
- ATP6V1E1 (ATPase H+ transporting V1 subunit E1)
- ATP6V1E2 (ATPase H+ transporting V1 subunit E2)
- ATP6V1F (ATPase H+ transporting V1 subunit F)
- ATP6V1H (ATPase H+ transporting V1 subunit H)
- TCIRG1 (T cell immune regulator 1, ATPase H+ transporting V0 subunit a3)

Link: http://amigo.geneontology.org/amigo/term/GO:0044769
